Rb1 (RB transcriptional corepressor 1)
Mus musculus, RegNetwork

Targets (77):
Ppp1cc, Hdac2, LOC100044068, Kmt5c, Hdac1, Ccna1, Cebpb, Dgkz, Vsx2, Aatf, Jarid2, Ccnd3, Hmga1, Mcm4, E2f1, Cdk9, E2f2, Orc1, Ahr, Mnat1, Cebpd, Mcm3, Runx2, Orc2, LOC640611,
Ppp1cb, Ccne1, Dnmt1, Tfdp1, Psmc1, Pax3, Mrfap1, Morf4l1, Ccnh, Skp2, Gata1, Pax8, Trp53, Mcm7, Mcm6, Prmt2, Ccnd2, Orc5, Abl1, Ccnd1, Rbbp6, Kmt5b, Cebpa, Tfdp2, Cdh1,
Cdk2, Cdkn1a, Cdt1, Rbak, Ccne2, Cdk1, Orc4, Mcm2, Ccna2, Ppp1r3a, Cdk6, Cdk7, Psmd10, Mdm2, Cdk4, Myc, Hmga2, Cdkn1b, E2f4, Id2, Ubtf, E2f3, Pax2, Orc6, Neurod1,
Ppp1ca, Smarca4
